Organism: Homo sapiens
Source: Harmonizome dataset HMDB Metabolites of Enzymes
Set type: metabolite
Association: protein-metabolite associations by manual literature curation
Measurement: association by literature curation

Genes (34):
- SLC27A1 (solute carrier family 27 member 1)
- MOGAT2 (monoacylglycerol O-acyltransferase 2)
- APOB (apolipoprotein B)
- PNPLA4 (patatin like domain 4, phospholipase and triacylglycerol lipase)
- CES1 (carboxylesterase 1)
- MOGAT3 (monoacylglycerol O-acyltransferase 3)
- APOE (apolipoprotein E)
- P4HB (prolyl 4-hydroxylase subunit beta)
- CPT1A (carnitine palmitoyltransferase 1A)
- APOA5 (apolipoprotein A5)
- CPT2 (carnitine palmitoyltransferase 2)
- DGAT1 (diacylglycerol O-acyltransferase 1)
- PNLIPRP1 (pancreatic lipase related protein 1)
- PNPLA3 (patatin like domain 3, 1-acylglycerol-3-phosphate O-acyltransferase)
- PLB1 (phospholipase B1)
- LIPE (lipase E, hormone sensitive type)
- MOGAT1 (monoacylglycerol O-acyltransferase 1)
- DGAT2 (diacylglycerol O-acyltransferase 2)
- CD36 (CD36 molecule (CD36 blood group))
- CPT1B (carnitine palmitoyltransferase 1B)
- LIPA (lipase A, lysosomal acid type)
- CETP (cholesteryl ester transfer protein)
- LIPG (lipase G, endothelial type)
- MTTP (microsomal triglyceride transfer protein)
- LPL (lipoprotein lipase)
- APOA4 (apolipoprotein A4)
- PNLIP (pancreatic lipase)
- APOA1 (apolipoprotein A1)
- APOC3 (apolipoprotein C3)
- LIPC (lipase C, hepatic type)
- LIPF (lipase F, gastric type)
- MGLL (monoglyceride lipase)
- CEL (carboxyl ester lipase)
- PNLIPRP2 (pancreatic lipase related protein 2 (gene/pseudogene))

Set: TG(18:0/18:2(9Z,12Z)/20:2n6)
Link: http://www.hmdb.ca/metabolites/HMDB45087
